tartronate-semialdehyde synthase activity
Pseudomonas aeruginosa PAO1, Gene Ontology annotations

Catalysis of the reaction: 2 glyoxylate + H+ = 2-hydroxy-3-oxopropanoate + CO2.

Identifier: GO:0009028
Parent terms: is a carboxy-lyase activity
Aspect: molecular function
Evidence codes: IBA biological aspect of ancestor; IEA electronic annotation

Genes annotated directly (1):
- gcl (glyoxylate carboligase): enables, IEA; IBA
